# LncRNA-mediated mechanisms of therapeutic resistance

Organism: Homo sapiens
Source: miEAA, miRPathDB WikiPathways mature

microRNAs (39):
hsa-miR-133a-3p, hsa-miR-3668, hsa-miR-6753-5p, hsa-miR-1909-3p, hsa-miR-1233-5p, hsa-miR-34a-5p, hsa-miR-509-5p, hsa-miR-6842-5p, hsa-miR-4763-3p, hsa-miR-28-5p, hsa-miR-1207-5p, hsa-miR-4689, hsa-miR-1972, hsa-miR-491-5p, hsa-miR-298, hsa-miR-326, hsa-miR-6778-5p, hsa-miR-299-5p, hsa-miR-145-5p, hsa-miR-22-3p, hsa-miR-18a-5p, hsa-miR-6825-5p, hsa-miR-6732-5p, hsa-miR-106a-5p, hsa-miR-198,
hsa-miR-7110-5p, hsa-miR-589-3p, hsa-miR-6722-3p, hsa-miR-125a-5p, hsa-miR-6755-5p, hsa-miR-4682, hsa-miR-4650-5p, hsa-miR-663a, hsa-miR-509-3-5p, hsa-miR-6752-5p, hsa-miR-223-3p, hsa-miR-4418, hsa-miR-4531, hsa-miR-8071
